Cell line expression cluster 27: Breast cancer - Unknown function
Homo sapiens, Human Protein Atlas

Genes (687):
TMEM97, RETREG3, PRR11, ZNF652, PGCKA1, DDX5, DDAH2, TFAP2C, RERG, P2RX2, PRLH, FAM86B1, PPP1R3D, FAM90A24, CCDC47, ZP2, TEX14, HGS, MED13, CSAD, INTS2, GDPD1, EEIG1, UBTF, UBE2O,
EN1, PIK3R3, SOX13, RPTOR, CLPSL1, JPT1, SYNRG, RPL19, CCDC149, GLYATL2, C5AR2, MRPL27, SLC5A8, PCGF2, GABRD, TNFSF8, PYDC1, CBX1, CANT1, CHAD, GIT1, EDARADD, TFF1, ATP5MC1, DHRS2,
TAT, SLC39A11, TMEM62, CACNB3, FBF1, GAA, BPIFB1, LGALS8, CENPO, DDX52, SLC35A1, CDK12, LYRM9, PHF12, DSCAM, CEP15, NANS, TBC1D9, RAD51D, TMEM86A, KNDC1, SMARCE1, PADI2, SPDYC, CLIC6,
STMND1, BRCA1, NCBP2L, REG1A, H3Y2, DCPH1, DYNLL2, INHBB, SPTSSB, FREM3, DEFB109B, CA5B, TBATA, ACAA1, SUZ12, COASY, LYNX1-SLURP2, CCDC63, TGFB3, PSTK, SP2, ETNK2, LRRC51, SAP30BP, GREB1,
GPS1, B4GALNT4, KRT32, NAT9, DCAF10, ACOT1, S100A16, SSU72L5, TLK2, SSU72L3, CCDC83, CACNG1, GRB7, TMEM94, MISP3, CLN3, ENPP5, PSMB3, CCL19, DSTN, LMTK3, COA3, HSFX2, HLA-DQA2, RAB5C,
CYP2A7, H2AJ, CCDC137, FN3KRP, XBP1, ERGIC1, LUC7L3, TRIM49C, DUSP3, ALOX15B, GOSR1, C10orf88, TP53INP2, COMTD1, ISOC1, CISD3, HEATR6, INSYN1, KRT86, BCAS1, SUMO2, CYP2A6, NPDC1, GGNBP2, USP17L15,
TSPAN13, HELZ, NAT1, TOB1, SLC39A6, ACTG1, SOCS7, FAM90A20, MIF4GD, MIEN1, CD164L2, KLHL38, MUC5B, KIF18B, ANAPC11, SUPT6H, LARGE1, UTP14C, PSME3, DUSP29, CST9, LACRT, SDF2, WIPF2, CACNG4,
ADIRF, AKAP1, GPR139, ELOVL2, TBCD, RGS11, GALNT6, DDX42, MED1, IL20, ENSG00000273154, GSTA3, YIPF1, RAB11FIP1, RNFT1, SIRT7, TDRD1, TAOK1, OGFOD3, YBX2, S100A14, CLPSL2, NFE2L1, PIP4K2B, TAF11L11,
ABCC11, MAP6D1, ZNF853, ARID3C, MAPK15, TADA2A, REEP6, NKIRAS2, XYLT2, ZNF705A, DYNLRB2, LYNX1, LRRC59, PIGS, GP2, TUBG1, MAGED2, SPATA20, DHX8, RARA, BRIP1, MMEL1, CDSN, OBP2B, ALDH3B2,
COG1, MRM1, CAPS, TMEM270, MBTD1, SCGB1D2, EFHD1, SLC66A3, TEN1, SLC2A10, DNAJC7, FBXL20, CLTC, CLPS, DNAI1, VPS52, SMARCD2, PLEKHS1, SPAG9, ZMAT1, QRSL1, MKS1, RAD51C, NPY1R, ORMDL3,
CACNG5, HOXC10, WNK4, TRIM37, CREB3L4, ABCC12, ACADSB, OR13C7, TMEM132A, DHRS13, ZNF703, EME1, SOWAHA, IRX5, SYCP2, CDC27, RSAD1, PRAMEF12, SLC25A18, AUP1, KANSL1, PGAP3, LLGL2, RNF208, PRLR,
VPS28, ELF5, AMZ2, UBE2Z, PDZK1, TJP3, SCRN2, LRRC45, TEX2, DBF4B, GOSR2, NKAIN1, GRN, RGR, EMP2, HIGD1B, C4orf51, LMCD1, SYT12, MAGIX, NUP85, GPATCH8, DCXR, HEXD, LCA5L,
MRPL10, COX6C, DCAKD, PHB1, EBF4, ARL17A, REEP5, RTP2, TRIM65, TMEM64, POLDIP2, FNDC10, ZNF552, CCDC43, RAB3D, WBP2, CDK5RAP3, USP36, HRURF, STAC2, PRPSAP1, PXDNL, EOLA1, C1orf226, HEXIM2,
FBP1, PROP1, PWWP3B, VPS37D, ANKRD30B, ENSG00000285880, FAM234B, ST6GALNAC2, BMPR1B, MUCL1, RSPO1, GDPD3, SDSL, SPOPL, PIGW, BPIFB2, SUSD4, FMOD, SLC12A1, MLX, SLC38A12, ESR1, THNSL2, TAF11L14, METTL2A,
TAF15, G6PC3, ZNF843, ENDOV, KIF16B, HSFX1, ENTPD2, PNPLA4, LSM12, C1orf115, SLC26A11, KPNB1, CUEDC1, HOXB7, SLC25A10, WDR45B, MRPL58, NT5C, SLC25A39, NF1, DUS1L, DNAAF8, TTC36, SFXN2, KAT2A,
TRPS1, PHEX, SKA2, TUBD1, LYZL2, SUSD2, KAT7, GPRC5C, PARD6B, STRADA, MLLT6, MUC19, C20orf173, BAIAP2, PSMC5, NME2, IKZF5, ARRDC1, BECN1, FAM90A11, RHPN1, NBR1, MRPS7, ZC2HC1A, POLG2,
TUSC1, ADCY6, ANKRD40, ULK1, ZDHHC1, MFSD11, BPTF, CALCOCO2, BPIFB6, LIG3, STXBP4, RLN2, COX11, ADCY5, NEK5, TAF11L12, AARD, THRSP, KRTAP5-10, JMJD6, SLC7A13, USP17L2, AARSD1, TEPSIN, B3GALNT1,
TSTD1, CRIP2, PDCD4, UNK, IFT27, GDAP1, UTP18, INPP5J, PEX11A, SRD5A3, GGA3, ARHGDIA, VTCN1, TEX48, CST4, FTSJ3, TMUB2, RPS6KB1, CENPX, VSIG10L2, TXNRD3, KPNA2, SCUBE2, SPMIP5, ABCA12,
KLHL11, AWAT2, EFTUD2, PAGE3, COIL, KCNC2, TOM1L1, WBP1, PSMD3, CRAT, ATXN7L3, SCNN1D, NRBP2, NOVA1, CSNK1D, GPR37L1, NHERF1, PGLYRP2, ARHGEF38, VEZF1, FOXK2, PDK2, GREP1, FAM24A, CST9L,
LIN7B, DEGS2, TMEM254, RAC3, MYO18A, GATA3, HID1, MPP2, SUPT4H1, LRRC23, MTNAP1, PLEKHM1, MTMR4, PXMP4, SPAG5, AWAT1, DHX40, SCGB1D4, LIPF, MYO19, TBC1D3L, MSL1, CASC3, NLE1, RUNDC1,
OTOR, SPINK8, SERHL2, SPDEF, VMA12, ARFIP2, CYB561, CYP4B1, RECQL5, SRP68, PPT1, TCAP, PRODH, FAM47E, ATP5PD, SSU72L4, TAF11L13, DCAF7, ANXA9, CACNB1, CD14, SYT15B, LRRC75B, EPN3, TRIM3,
ZNF630, RIBC1, RTN4IP1, SLC35B1, MAP3K3, ZG16B, SELE, LASP1, STARD3, ERAL1, APPBP2, PPFIA3, RAPH1, NOL11, FASN, SSU72L1, EPOP, NINJ1, TANC2, DBNDD1, NUDT8, MRPS23, SNF8, AATF, PTRH2,
VCF1, CASKIN2, TTC39A, SLC2A11, KCNJ12, FKBP4, PRR27, ZBTB42, HS3ST6, MRPL12, ERLIN2, HROB, BIRC5, OR10J1, NME1-NME2, C17orf58, MCRIP1, WDR93, CDC6, SRCIN1, RHOB, ERBB2, CWC25, DOP1B, MRPL38,
ZCWPW2, SCGB2A1, ACOX1, ENSG00000267318, PPCS, SRARP, HSPB8, NPLOC4, AMZ1, ATP6V1E2, C1QTNF9B, PTCHD1, CRACR2B, LGI1, GSDMB, CGREF1, ALYREF, RTN4RL1, SSU72L2, PCP2, RAPGEFL1, IDH2, PROKR2, PRKAR1A, PIP,
KRT85, GASK1A, ARHGAP40, TK1, KRTAP5-2, FAM228B, PPM1J, PPM1D, HGSNAT, SECTM1, LMAN2L, SCGB2A2, C11orf52, FAM222B, ENHO, FAAP100, CAPN13, CD24, ENSG00000273217, ARMC7, RFNG, CFAP298-TCP10L, CCDC170, CCDC196, NSRP1,
H3Y1, H3-3B, DLG3, TMEM229B, LRRC31, BRINP3, AP2B1, TACO1, GALNT7, BLTP2, ANKRD30A, ADSS1, MFAP3L, KNCN, CRISP3, CEP131, PSMC3IP, NBPF4, ACOT6, EEF1A2, CRABP2, CLEC3A, SPOP, MB, ZNF217,
EXOC7, ACOT4, CIMIP5, CEP95, OSBPL7, FAM53A, UPK3A, RNF135, DCD, ARL16, PRR15L, CHMP6, SMG8, PGR, CRYBG1, TRIL, MLPH, SLC38A10, NUFIP2, BRF2, IFT20, CMYA5, NME1, TSEN54, ZNF32,
NMT1, MED24, VMP1, MYRFL, PNPO, TMEM63A, PBX1, LMX1B, STARD10, EIF4E1B, SLITRK6, B9D1
